17414055-Table2
Homo sapiens, Harmonizome dataset GeneSigDB Published Gene Signatures

Study: PMID:17414055
Link: http://genesigdb.org/genesigdb/signaturedetail.jsp?signatureId=17414055-Table2
Set type: PubMedID
Association: gene-PubMedID associations by PubMedID of publication reporting gene signature
Measurement: association by data aggregation

Genes (31):
ACAP3 AGK CCDC117 CYP2J2 DAZAP1 DBNL EIF2S3 EPHX4 GABRP GINS4 GLYR1 GPBP1L1 HMGN1 KCTD14 KRT85 LMNA NOP56 PADI1 PAK6 PLXNA3 RRP7A SERPINB3 SIX1 SLC4A11 SULT1E1
SYTL1 TMEM222 TPM3 USH1G VRK1 ZBTB45
